Relations of Homo sapiens METAP1D in curated interaction databases, through Pathway Commons

METAP1D interacts with CPEB1 (IntAct/BioGRID) [PMID 28514442, 33961781]; CRAT (BioGRID) [PMID 33961781]; LRRC56 (IntAct/BioGRID) [PMID 28514442, 33961781]; NDUFC2 (BioGRID) [PMID 33961781]; PABPC1 (IntAct) [PMID 26496610]; PAK5 (IntAct/BioGRID) [PMID 28514442, 33961781]; PRICKLE4 (BioGRID) [PMID 33961781]; RIGI (BioGRID) [PMID 32513696]; RNF4 (BioGRID) [PMID 29180619]; SIRT3 (IntAct/BioGRID) [PMID 28514442]; XAGE3 (IntAct/BioGRID) [PMID 28514442, 33961781].